GO term: cytogamy
Species: Schizosaccharomyces pombe
Database: Gene Ontology annotations
Description: A reproductive process in a single-celled organism in which the cytoplasm of two mating cells fuse, resulting in the formation of a single cell containing the combined cellular contents.
Identifier: GO:0000755
Parent terms: is a reproductive process in single-celled organism; is a cell-cell fusion; part of conjugation with cellular fusion
Child terms with annotated genes: mating projection actin fusion focus assembly (10)
Aspect: biological process
Evidence codes: IMP mutant phenotype

Genes annotated directly (9):
- cdc3 (profilin): involved in, IMP PMID:9490631
- cdc42 (Rho family GTPase Cdc42): involved in, IMP PMID:41855172
- cdc8 (tropomyosin): involved in, IMP PMID:11952834
- dni1 (tetraspan protein, claudin Dni1): involved in, IMP PMID:19627505; IMP PMID:24514900; IMP PMID:29134248
- dni2 (claudin-like protein Dni2): involved in, IMP PMID:29134248
- fus1 (formin Fus1): involved in, IMP PMID:34382996
- prm1 (conjugation protein Prm1): involved in, IMP PMID:24514900
- shk2 (PAK-like kinase Shk2): involved in, IMP PMID:30089908
- slm1 (cytoskeletal signaling protein): involved in, IMP PMID:28410370

Further genes annotated to more specific terms (7):
acp1, acp2, myo51, myo52, rng8, rng9, twf1
